Organism: Drosophila melanogaster
Source: FlyEnrichr library GO Biological Process GeneRIF Predicted zscore
Set type: genes predicted for the term from their co-expression with genes already linked to it

Genes (122):
- 5-HT2B (5-hydroxytryptamine (serotonin) receptor 2B)
- Ace (Acetylcholine esterase)
- Actbeta (Activin-beta)
- Alk (Anaplastic lymphoma kinase)
- alphaSnap (alpha Soluble NSF attachment protein)
- Ank2 (Ankyrin 2)
- Aplip1 (APPL-interacting protein 1)
- app (approximated)
- Appl (beta amyloid protein precursor-like)
- B-H1 (BarH1)
- bchs (blue cheese)
- beta-Spec (beta Spectrin)
- brp (bruchpilot)
- Cad96Ca (Cadherin 96Ca)
- CadN (Cadherin-N)
- Cadps (Calcium-dependent secretion activator)
- CaMKII (Calcium/calmodulin-dependent protein kinase II)
- CASK (CASK)
- Cds (CDP-diacylglycerol synthase)
- chn (charlatan)
- Cirl (Calcium-independent receptor for alpha-latrotoxin)
- cmpy (crimpy)
- comt (comatose)
- Cow (Carrier of Wingless)
- cpx (complexin)
- CRMP (Collapsin Response Mediator Protein)
- Culd (CUB and LDLa domain)
- Dab (Disabled)
- dac (dachshund)
- Dad (Daughters against dpp)
- dally (division abnormally delayed)
- DAT (Dopamine transporter)
- dlg1 (discs large 1)
- Dll (Distal-less)
- DopEcR (Dopamine/Ecdysteroid receptor)
- Dscam2 (Down syndrome cell adhesion molecule 2)
- elav (embryonic lethal abnormal vision)
- Eph (Eph receptor tyrosine kinase)
- esn (espinas)
- ewg (erect wing)
- ey (eyeless)
- eys (eyes shut)
- Fbxl4 (F box and leucine-rich-repeat gene 4)
- fred (friend of echinoid)
- futsch (futsch)
- fwe (flower)
- Galphao (G protein alpha subunit o)
- Galphaq (G protein alpha subunit q)
- Ggamma1 (G protein gamma subunit 1)
- gl (glass)
- gogo (golden goal)
- hbs (hibris)
- Hs3st-A (Heparan sulfate 3-O sulfotransferase-A)
- Hs3st-B (Heparan sulfate 3-O sulfotransferase-B)
- lap (like-AP180)
- Lar (Leukocyte-antigen-related-like)
- lbl (ladybird late)
- Lrrk (Leucine-rich repeat kinase)
- mbl (muscleblind)
- mGluR (metabotropic Glutamate Receptor)
- miple1 (midkine and pleiotrophin 1)
- mle (maleless)
- Mob2 (Mob2)
- Nep3 (Neprilysin 3)
- ninaB (neither inactivation nor afterpotential B)
- ninaC (neither inactivation nor afterpotential C)
- Nlg2 (Neuroligin 2)
- norpA (no receptor potential A)
- Nrx-1 (Neurexin 1)
- Nrx-IV (Neurexin IV)
- nSyb (neuronal Synaptobrevin)
- nwk (nervous wreck)
- Oamb (Octopamine receptor in mushroom bodies)
- Octalpha2R (alpha2-adrenergic-like octopamine receptor)
- pan (pangolin)
- Pkn (Protein kinase N)
- Plc21C (Phospholipase C at 21C)
- Pph13 (PvuII-PstI homology 13)
- Pur-alpha (Purine-rich binding protein-alpha)
- qvr (quiver)
- Rab3 (Rab3)
- RabX4 (RabX4)
- Rbp (RIM-binding protein)
- rdgB (retinal degeneration B)
- repo (reversed polarity)
- rg (rugose)
- robo3 (roundabout 3)
- sano (serrano)
- Schip1 (Schwannomin interacting protein 1)
- sdt (stardust)
- Sema1a (Semaphorin 1a)
- Sema2b (Semaphorin 2b)
- Shal (Shaker cognate l)
- shi (shibire)
- Sidpn (similar to Deadpan)
- Sik2 (Salt-inducible kinase 2)
- slgA (sluggish A)
- Snap25 (Synaptosomal-associated protein 25kDa)
- sns (sticks and stones)
- so (sine oculis)
- stan (starry night)
- stmA (stambha A)
- stops (slow termination of phototransduction)
- Syn (Synapsin)
- Syt1 (Synaptotagmin 1)
- Syt4 (Synaptotagmin 4)
- Tace (tace)
- TBPH (TAR DNA-binding protein-43 homolog)
- Ten-a (Tenascin accessory)
- TfAP-2 (Transcription factor AP-2)
- ths (thisbe)
- tow (target of wingless)
- toy (twin of eyeless)
- trp (transient receptor potential)
- trpl (transient receptor potential-like)
- Tusp (tusp)
- unc-104 (uncoordinated-104)
- unc-13 (unc-13)
- vari (varicose)
- wit (wishful thinking)
- wnd (wallenda)
- Zyx (Zyxin)

Set: histamine transport (GO:0051608)
